Organism: Caenorhabditis elegans
Source: WormEnrichr library PPI Hubs BioGRID 2018
Set type: interaction partners of the named gene

Genes (9):
vps-36, CC8.1, nhr-129, F29A7.3, T27A8.2, str-173, nas-22, rnp-4, cytb-5.1

Gene list: app-1
